fibroblast growth factor binding (GO:0017134)
Homo sapiens, miEAA, GO Annotations indirect mature

microRNAs (417):
hsa-miR-4486, hsa-miR-6780a-5p, hsa-miR-6825-5p, hsa-miR-4691-3p, hsa-miR-6867-5p, hsa-miR-140-3p, hsa-miR-612, hsa-miR-6777-5p, hsa-miR-483-5p, hsa-miR-3667-3p, hsa-miR-3665, hsa-miR-6760-5p, hsa-miR-4758-3p, hsa-miR-7111-5p, hsa-miR-3189-5p, hsa-miR-218-5p, hsa-miR-6889-3p, hsa-miR-4306, hsa-miR-4450, hsa-miR-920, hsa-miR-6794-5p, hsa-miR-5699-5p, hsa-miR-423-3p, hsa-miR-7156-3p, hsa-miR-1321,
hsa-miR-3065-5p, hsa-miR-1301-3p, hsa-miR-6814-5p, hsa-miR-766-3p, hsa-miR-222-3p, hsa-miR-4695-3p, hsa-miR-1285-3p, hsa-miR-7515, hsa-miR-486-3p, hsa-miR-5189-5p, hsa-miR-6729-3p, hsa-miR-20b-5p, hsa-miR-301a-5p, hsa-miR-6832-5p, hsa-miR-107, hsa-miR-7-2-3p, hsa-miR-4257, hsa-miR-3677-5p, hsa-miR-4485-5p, hsa-miR-675-3p, hsa-miR-6818-5p, hsa-miR-6851-5p, hsa-miR-3913-5p, hsa-miR-202-3p, hsa-miR-6515-5p,
hsa-miR-4302, hsa-miR-449a, hsa-miR-15b-5p, hsa-miR-1303, hsa-miR-3913-3p, hsa-miR-6785-5p, hsa-miR-3612, hsa-miR-3921, hsa-miR-301b-5p, hsa-miR-410-3p, hsa-miR-6780a-3p, hsa-miR-106b-5p, hsa-miR-146a-3p, hsa-miR-6083, hsa-miR-4757-5p, hsa-miR-211-3p, hsa-miR-2682-3p, hsa-miR-4270, hsa-miR-22-3p, hsa-miR-24-3p, hsa-miR-30c-2-3p, hsa-miR-143-5p, hsa-miR-6790-5p, hsa-miR-6131, hsa-miR-32-5p,
hsa-miR-100-5p, hsa-miR-5681b, hsa-miR-766-5p, hsa-miR-26a-2-3p, hsa-miR-6808-5p, hsa-miR-27b-3p, hsa-let-7b-5p, hsa-miR-588, hsa-miR-5011-5p, hsa-miR-1250-5p, hsa-let-7e-5p, hsa-miR-149-3p, hsa-miR-185-5p, hsa-miR-34c-5p, hsa-miR-379-3p, hsa-miR-3689c, hsa-miR-5588-3p, hsa-miR-3619-5p, hsa-miR-4418, hsa-miR-6798-5p, hsa-miR-455-3p, hsa-miR-761, hsa-miR-4653-5p, hsa-miR-567, hsa-miR-19b-1-5p,
hsa-let-7i-5p, hsa-miR-5093, hsa-miR-4477a, hsa-miR-1205, hsa-miR-7977, hsa-miR-615-3p, hsa-miR-3620-3p, hsa-miR-574-5p, hsa-miR-6512-3p, hsa-miR-1909-3p, hsa-miR-501-5p, hsa-miR-4658, hsa-miR-4747-5p, hsa-miR-4528, hsa-let-7a-5p, hsa-miR-4649-5p, hsa-miR-634, hsa-miR-17-3p, hsa-miR-483-3p, hsa-miR-4679, hsa-miR-195-5p, hsa-miR-940, hsa-miR-6796-3p, hsa-miR-4781-3p, hsa-miR-6756-5p,
hsa-miR-6134, hsa-miR-573, hsa-miR-198, hsa-miR-575, hsa-miR-6733-3p, hsa-let-7d-5p, hsa-miR-3160-3p, hsa-miR-6510-5p, hsa-miR-6737-3p, hsa-miR-6719-3p, hsa-miR-125b-5p, hsa-miR-199a-5p, hsa-miR-338-3p, hsa-miR-5693, hsa-miR-648, hsa-miR-98-5p, hsa-miR-30c-5p, hsa-miR-6127, hsa-miR-8085, hsa-miR-4447, hsa-miR-6730-3p, hsa-miR-6726-5p, hsa-miR-5186, hsa-miR-5591-5p, hsa-miR-377-5p,
hsa-miR-6858-3p, hsa-miR-424-5p, hsa-miR-4500, hsa-miR-4526, hsa-miR-6511b-5p, hsa-miR-7-1-3p, hsa-miR-6843-3p, hsa-miR-330-3p, hsa-miR-4487, hsa-miR-155-5p, hsa-miR-6836-5p, hsa-miR-124-3p, hsa-miR-6838-5p, hsa-miR-4472, hsa-miR-3191-5p, hsa-miR-652-3p, hsa-miR-335-5p, hsa-miR-891a-5p, hsa-miR-5008-3p, hsa-miR-7854-3p, hsa-miR-939-3p, hsa-miR-3689a-3p, hsa-miR-3689b-3p, hsa-miR-7703, hsa-miR-6511a-5p,
hsa-miR-129-2-3p, hsa-miR-8485, hsa-miR-19a-3p, hsa-miR-143-3p, hsa-miR-3944-5p, hsa-let-7g-5p, hsa-miR-6872-3p, hsa-miR-26a-1-3p, hsa-miR-6893-5p, hsa-miR-152-3p, hsa-miR-6766-5p, hsa-miR-1273h-5p, hsa-miR-5584-5p, hsa-miR-423-5p, hsa-miR-4739, hsa-miR-4495, hsa-miR-657, hsa-miR-6889-5p, hsa-miR-491-5p, hsa-miR-21-5p, hsa-miR-140-5p, hsa-miR-3187-3p, hsa-miR-425-5p, hsa-miR-361-3p, hsa-miR-297,
hsa-miR-1827, hsa-miR-4493, hsa-miR-449b-5p, hsa-miR-1304-5p, hsa-miR-4780, hsa-miR-92a-2-5p, hsa-miR-6789-3p, hsa-miR-2682-5p, hsa-miR-2114-5p, hsa-miR-6765-5p, hsa-miR-4770, hsa-miR-6132, hsa-miR-18a-3p, hsa-miR-4446-5p, hsa-miR-9500, hsa-miR-296-3p, hsa-miR-4441, hsa-miR-5003-5p, hsa-miR-7847-3p, hsa-miR-133b, hsa-miR-7157-3p, hsa-miR-328-3p, hsa-miR-4793-3p, hsa-miR-99b-5p, hsa-miR-4638-5p,
hsa-miR-6129, hsa-miR-4286, hsa-miR-6742-5p, hsa-miR-204-5p, hsa-miR-320c, hsa-miR-19b-3p, hsa-miR-194-3p, hsa-miR-324-5p, hsa-miR-484, hsa-miR-30c-1-3p, hsa-miR-4772-3p, hsa-miR-6881-3p, hsa-miR-30b-3p, hsa-miR-558, hsa-miR-4530, hsa-miR-7157-5p, hsa-miR-4637, hsa-miR-183-5p, hsa-miR-6880-5p, hsa-miR-3187-5p, hsa-miR-503-5p, hsa-miR-3121-3p, hsa-miR-603, hsa-miR-6778-3p, hsa-miR-4458,
hsa-miR-6811-5p, hsa-miR-411-5p, hsa-miR-125a-5p, hsa-miR-181b-5p, hsa-miR-548c-3p, hsa-miR-764, hsa-miR-421, hsa-miR-34b-5p, hsa-miR-5196-5p, hsa-miR-4300, hsa-miR-3151-5p, hsa-miR-3163, hsa-miR-6720-5p, hsa-miR-744-5p, hsa-miR-6802-3p, hsa-miR-6741-3p, hsa-miR-6849-3p, hsa-miR-887-5p, hsa-miR-210-3p, hsa-miR-4284, hsa-miR-5698, hsa-miR-4764-5p, hsa-miR-132-3p, hsa-miR-509-3-5p, hsa-miR-7106-5p,
hsa-miR-93-5p, hsa-miR-6722-3p, hsa-miR-4695-5p, hsa-miR-8064, hsa-miR-489-3p, hsa-miR-1281, hsa-miR-6806-5p, hsa-miR-6890-3p, hsa-miR-6516-5p, hsa-miR-362-3p, hsa-miR-10a-5p, hsa-miR-190a-3p, hsa-miR-1307-3p, hsa-miR-519d-3p, hsa-miR-487b-3p, hsa-miR-296-5p, hsa-miR-196a-5p, hsa-miR-4644, hsa-miR-3941, hsa-miR-17-5p, hsa-miR-361-5p, hsa-miR-1304-3p, hsa-miR-5192, hsa-miR-3660, hsa-miR-331-3p,
hsa-miR-6796-5p, hsa-miR-34a-5p, hsa-miR-6089, hsa-miR-6840-3p, hsa-miR-3202, hsa-miR-548s, hsa-let-7f-5p, hsa-miR-103a-3p, hsa-miR-548at-5p, hsa-miR-30e-3p, hsa-miR-6133, hsa-miR-3943, hsa-miR-192-5p, hsa-miR-1224-3p, hsa-miR-1-3p, hsa-let-7c-5p, hsa-miR-1252-3p, hsa-miR-6731-5p, hsa-miR-30a-5p, hsa-miR-7111-3p, hsa-miR-8084, hsa-miR-6499-3p, hsa-miR-4755-3p, hsa-miR-6799-5p, hsa-miR-10b-5p,
hsa-miR-8077, hsa-miR-508-5p, hsa-miR-20a-5p, hsa-miR-6883-5p, hsa-miR-6857-5p, hsa-miR-342-3p, hsa-miR-4728-5p, hsa-miR-5690, hsa-miR-193b-5p, hsa-miR-411-3p, hsa-miR-2467-3p, hsa-miR-4708-5p, hsa-miR-25-5p, hsa-miR-30a-3p, hsa-miR-15a-5p, hsa-miR-4662a-5p, hsa-miR-4537, hsa-miR-186-5p, hsa-miR-6848-3p, hsa-miR-1226-3p, hsa-miR-6797-5p, hsa-miR-561-5p, hsa-miR-99a-5p, hsa-miR-874-5p, hsa-miR-4701-5p,
hsa-miR-1207-5p, hsa-miR-450a-1-3p, hsa-miR-3609, hsa-miR-4763-3p, hsa-miR-215-5p, hsa-miR-4756-5p, hsa-miR-129-1-3p, hsa-miR-6779-5p, hsa-miR-3529-3p, hsa-miR-3659, hsa-miR-4716-3p, hsa-miR-4435, hsa-miR-6754-5p, hsa-miR-650, hsa-miR-4655-5p, hsa-miR-182-5p, hsa-miR-92a-3p, hsa-miR-3130-3p, hsa-miR-122b-5p, hsa-miR-125a-3p, hsa-miR-142-3p, hsa-miR-380-3p, hsa-miR-214-3p, hsa-miR-92b-3p, hsa-miR-6088,
hsa-miR-6865-3p, hsa-miR-6130, hsa-miR-497-5p, hsa-miR-5680, hsa-miR-1306-5p, hsa-miR-6513-5p, hsa-miR-26b-5p, hsa-miR-627-3p, hsa-miR-6788-5p, hsa-miR-661, hsa-miR-4729, hsa-miR-6086, hsa-miR-449c-5p, hsa-miR-4723-5p, hsa-miR-383-3p, hsa-miR-6870-5p, hsa-miR-329-3p, hsa-miR-509-5p, hsa-miR-3122, hsa-miR-6878-3p, hsa-miR-6729-5p, hsa-miR-4276, hsa-miR-760, hsa-miR-149-5p, hsa-miR-4310,
hsa-miR-3149, hsa-miR-4510, hsa-miR-6860, hsa-miR-320a-3p, hsa-miR-3689d, hsa-miR-1910-3p, hsa-miR-16-5p, hsa-miR-6744-3p, hsa-miR-3663-5p, hsa-miR-224-5p, hsa-miR-30d-3p, hsa-miR-26a-5p, hsa-miR-6781-3p, hsa-miR-3934-5p, hsa-miR-1249-5p, hsa-miR-4676-5p, hsa-miR-4252
